GO term: D-glucose binding
Species: Gallus gallus
Database: Gene Ontology annotations
Description: Binding to D-enantiomers of glucose.
Identifier: GO:0005536
Parent terms: is a monosaccharide binding
Aspect: molecular function
Evidence codes: IEA electronic annotation; ISS sequence or structural similarity

Genes annotated directly (1):
- SLC2A14 (solute carrier family 2 member 14): enables, IEA; ISS

Genes annotated directly: enables, IEA (6):
HK3, HK2, PYGL, HK1, GCK, HKDC1
